SETD9 (Homo sapiens): relations recorded in curated interaction databases

SETD9 interacts with ATAD3A (IntAct) [PMID 22453275]; CRK (IntAct/BioGRID) [PMID 25814554]; ELAVL1 (BioGRID) [PMID 19322201]; HSPD1 (BioGRID) [PMID 33961781]; PLCG2 (IntAct/BioGRID) [PMID 25814554]; S100A2 (BioGRID) [PMID 33961781]; USO1 (IntAct/BioGRID) [PMID 26186194, 28514442, 33961781].